Organism: Drosophila melanogaster
Source: GTRD 18.06
Method: at least one ChIP-seq meta-cluster of the factor in the promoter, -1000 to +100 bp from the transcription start site

Bound genes (1982):
Asx, CG1324, nmo, CG17068, Rpp14a, lncRNA:CR45474, lush, asRNA:CR44850, rudhira, spn-A, CG4230, CG2747, THADA, mfr, CG13996, ZnT77C, Ppt1, CG7220, HDAC6, Gr64a, smid, CG42554, Efr, CG1677, lncRNA:CR44530,
asRNA:CR44429, CG12851, mTTF, CG8414, nrv3, CG5793, CG33288, CG43102, Cdk8, CG45122, pasi1, CG9624, CG4743, Adgf-A, VhaM9.7-c, Nna1, Aven, rsh, CG2790, beg, lncRNA:CR44728, CG30395, CG8568, Lcp3, Seipin,
snRNA:U7, Idh3g, Sqor, CG30393, CG5098, DCAF12, lncRNA:CR42719, l(1)G0320, l(3)mbn, Sptr, CG42260, lncRNA:CR45434, CycC, CG42404, Prx6c, GIIIspla2, Sox14, lncRNA:CR44208, prage, unc-4, Con, prd1, meso18E, CtsL1, Cpsf160,
CG17110, tRNA:Leu-CAA-2-3, Polr3G, CG32100, CG34210, Svil, CG11882, CG32547, lncRNA:CR46008, lncRNA:CR45390, CG46310, Chchd2, Hnf4, Tet, hiw, tRNA:Ile-AAT-1-4, CG5493, CG2938, lncRNA:CR44302, CG12290, shd, fry, Eglp4, lncRNA:CR45678, CG10674,
milt, galla-1, Pex11c, Daao1, CG5346, Dh31-R, DIP-eta, slmb, CG2975, CG13248, FBgn0265988, CG43062, path, CG15196, CG5681, CG1544, CG5160, CG11699, Sidpn, cv-2, CG8036, FBgn0267912, Snp, Rfx, Cpr67Fb,
Polr1D, Tehao, Phf5a, lncRNA:CR44503, FBgn0265191, Pi3K59F, Fmo-2, Naa35, NLaz, RpS28a, CG32832, Polr1A, retn, asRNA:CR45951, car, Tpr2, Targ2, Aasdh, CG9380, NetA, Art8, Vps24, f-cup, CG6933, Pdfr,
edl, sima, bin3, CG45092, lolal, CG12895, CG8128, Nmt, IleRS-m, Wdr81, Uros1, mir-280, lncRNA:CR45430, GXIVsPLA2, mir-4985, pnt, AIMP1, CG8173, CG17646, Tmem131, FBgn0262511, lncRNA:CR43626, CG18599, CG4186, Cap-G,
lncRNA:CR45557, CG5292, lncRNA:CR45991, Lapsyn, CG5388, Gapvd1, CG9372, CG43341, FBgn0040813, lncRNA:CR46073, GNBP2, Dph3, Not1, Adar, lncRNA:CR45120, Gbeta5, ZnT41F, Pex1, CG15628, CG10338, CG33721, Pvf1, snRNA:U2:34ABc, kmr, MED19,
CG7991, Drep2, CG6470, GluRS-m, Gmppa, Sar1, dnk, Cda5, DIP-theta, lncRNA:CR44260, CG3552, Rgk1, eag, alpha-Man-Ia, Chsy, chinmo, CG10185, PGRP-LB, asRNA:CR44019, Hr38, asRNA:CR44982, CG42502, wda, Hmgs, CG13312,
lncRNA:CR44568, bab2, CG9436, RecQ5, Pus1, vari, Aldh, NdufA3, Pino, Svip, VAChT, Cubn2, CG9117, Shawn, CG6333, CG2059, CG6788, galectin, CG13501, lama, lncRNA:CR43654, CG12177, lncRNA:CR40172, CG6195, Rel,
Kdm2, CG33500, mlt, CG7920, lncRNA:CR44620, beta-Man, Akr1B, Grl65a, rho-6, CG3168, tara, 5-HT1A, dikar, lectin-37Db, CG6277, Tsp3A, CG42361, Psn, Shmt, CG31808, rdgA, CG15711, Trpm, CG17544, CG32195,
fdl, Ca-alpha1T, cin, CG16700, mir-34, asRNA:CR45714, CG9590, Sesn, lola, Exn, Rs1, CG42561, CG15211, CG33269, CG6271, FASN1, Taz, lncRNA:CR32636, CG3301, snRNA:U1:95Ca, Itpr, CG9920, Pph13, REPTOR, CG18622,
MYPT-75D, CG14196, lncRNA:CR45627, Usp2, Fuca, CG3104, ab, tRNA:Pro-CGG-1-1, Capa, pyd, lncRNA:CR44489, Ggamma30A, Tep1, lncRNA:CR43911, CG10479, subdued, CG13326, CG1354, lncRNA:CR44206, Cox11, CG6923, ec, atos, pigs, fru,
sr, CG13445, spri, Or92a, lncRNA:CR44991, TfIIFbeta, Pdrg1, CG12617, CG8249, TyrRS-m, FBgn0039177, cmb, Nadk1a, brp, CG46301, wech, Galphaq, nrv1, Fili, lncRNA:yar, Hph, CG6191, gce, mud, Dhfr,
CG18135, Rad1, asRNA:CR46261, Pink1, Top1, f, CG14401, CG6424, pk, Mccc1, CG31638, mir-978, CG42566, tw, alpha-Est10, snk, sick, mtTFB2, jdp, Fhos, CG11722, LBR, mIF3, CG6329, CG3589,
CG4570, bark, FBgn0261353, Gga, kek1, smg, Ppcs, sloth2, Nckx30C, mew, tRNA:Lys-CTT-1-10, ana, beat-IIb, Osi2, Rcd1, CG31213, CG30344, NFAT, ptc, puml, CG30010, gus, RagC-D, CG14339, CG31937,
Sgsh, CG1835, CG7453, Prip, fs(1)h, CG32500, lncRNA:CR32027, CG13707, CG31759, asRNA:CR46262, CG9286, Ppox, Tpst, FBgn0028336, APC10, Kif3C, CG17145, e(r), stai, Best1, CG31735, Scp2, Cyt-b5, CG2924, mt:tRNA:Gly-TCC,
T3dh, lncRNA:CR44526, lncRNA:CR44702, Rtnl1, CG13928, lncRNA:CR44068, sals, GstT4, kipf, slgA, CG5767, ATP8A, Miga, tRNA:Gln-CTG-2-5, neb, lncRNA:CR43644, CG14618, snoRNA:Psi28S-1153, AsnS, orb, CG6426, CG9737, blw, CG6106, CG44838,
lncRNA:CR44717, Start1, Phae2, CG31141, Pde6, CG34149, CG17261, DptA, Gnmt, lncRNA:CR46075, CG8607, asRNA:CR46029, ND-PDSW, CG42613, CG3520, CG8206, bbg, Pvf3, Pof, Nmdar1, CG9331, Fem-1, spir, Elp6, CG1971,
boca, Rfk, Prosbeta5, pyr, sicily, Moe, CR33318, Snx27, CG33346, CG42714, CG31793, CG15894, CG8461, Pk34A, Ddx1, zfh1, CG42740, lncRNA:CR43651, sif, CG10431, CG7694, CycE, Aatf, mfas, PpD6,
brat, aos, HisRS, CG31337, CG34284, lncRNA:CR44994, RpS21, CG12075, twz, CG1146, snRNA:U2:34ABb, bves, bbx, CG4669, spz, ftz-f1, CG42674, CG7083, aPKC, 14-3-3zeta, esn, CG42360, E2f1, sug, Spn31A,
snRNA:U5:38ABa, Eglp1, CG4911, CG33228, vig, Pgm1, CG18273, CG15530, bero, CG11099, GstD11, mRpS16, CG11601, Ugt316A1, Dpm1, Cpr49Ab, Sap47, Sfxn2, tRNA:Leu-TAG-1-2, Adgf-A2, Ogg1, CG42788, asRNA:CR46082, lncRNA:CR45284, lncRNA:CR45035,
Sema1b, CCHa1, Skel, CG34355, CG44774, hoe1, mRpL41, CG10669, CG43783, CG11902, CG33635, Patronin, Adi1, FER, Dop1R2, CG11608, RpS5a, Vha55, Ugt303B2, bma, SecS, CG17528, Gbeta13F, Gli, Rrp5,
L2HGDH, jvl, CG4866, capu, DopEcR, CG14609, CG33474, Slc45-1, CG34310, Nuak, Cap-D3, CG15200, Sp1, lncRNA:CR45297, Claspin, CG13002, CG33995, Ip6k, lncRNA:CR45939, Flad1, rut, CG43078, CG8032, Pde9, snoRNA:2R:9445205,
CG17570, JMJD6, Naa20B, spag, Cmpk, NijB, NTPase, mri, CG11030, lncRNA:CR44284, snoRNA:Psi28S-3342, Dis3, Rsph1, bs, angel, CG5758, IP3K2, mRpS21, Fmr1, CG31145, lncRNA:CR45223, MnM, Eno, Tsen15, UQCR-C1,
Prosalpha4, CG13216, Lip4, mRpL18, FBgn0036125, Targ3, CG18262, CG12065, CG10747, cl, Myd88, CG42353, lncRNA:CR43857, lncRNA:CR45298, lncRNA:CR43358, amn, CG7394, kay, CG34002, Nep1, asRNA:CR44987, mRpS25, Sur-8, MFS3, FBgn0001974,
CG1142, Cyp1, Cln3, grn, ranshi, CG8051, CG10098, CG15822, fand, vn, FBgn0033075, UK114, Obp56b, nclb, Vrp1, CG4622, Dic1, Ih, TTLL12, asRNA:CR44972, lncRNA:CR40465, HisCl1, CG13575, CG3770, myo,
GEFmeso, tRNA:Ile-AAT-1-6, Npc2c, CG4467, OXA1L, CG6726, Atox1, corto, CG14321, Cib2, PAN3, DnaJ-60, CG9674, CG9416, Suv3, CG5043, CG3156, mRpL32, lncRNA:CR46206, cg, lncRNA:CR44715, gig, CG15629, Ctu1, ush,
CG43897, CG12104, inaF-C, ttv, CG30103, Act5C, CG4714, spdi, cutlet, CG8777, CG7906, Picot, ECSIT, PAN2, Dsp1, CG8300, ari-2, Ank2, Np, SCOT, CG43795, Pka-C1, cac, rols, asRNA:CR45663,
asRNA:CR45104, CG9114, stx, jigr1, CG17717, dpr4, CG3358, Vha100-4, app, CG32647, bru3, CR43158, lncRNA:CR45054, CG44000, Mob2, mir-982, Atet, CG16721, mi, Syt1, Alh, Hmr, CG33099, Tpi, P5CDh1,
osi, CG3847, Pldn, Xport-A, PGRP-LA, tRNA:Tyr-GTA-1-8, lncRNA:CR43753, COX7AL2, Fpgs1, LpR1, lncRNA:CR44825, lncRNA:CR43881, CG7029, Alg14, CG34005, Fatp3, His4r, CG34457, GstZ1, ArgRS-m, Or59a, Nepl4, Lim1, wap, CG31743,
Ir56e, Sodh2, mir-4955, CG17375, fipi, lncRNA:CR44392, bru2, CG5790, CG14355, CG6567, lncRNA:CR45755, CG3829, Oatp33Eb, Pyroxd1, CrebB, Naprt, CG12236, CG14621, CG13560, shn, CG1239, PEK, CG14947, Coq8, Dp1,
CG14903, Traf6, CG6231, Dhc36C, lncRNA:CR45719, tow, Atpalpha, CG15594, CG2964, IM18, mRpS33, GNBP1, Gycbeta100B, Nt5c, FBgn0261381, Sin3A, Trmt6, CG9175, Nhe2, CG3655, CG7049, eIF4A, Cyp4g15, ppk21, snoRNA:2R:9445410,
CG6282, mEFTs, primo-1, CG4041, Inx5, scyl, CG31821, CG5214, Lasp, CG33775, CG12783, br, CG12768, CG4860, SIDL, CG43954, Atg8a, CG30089, CG3294, nop5, CG2641, Fas2, exu, Pdk, lncRNA:CR46086,
CG14483, Osi17, CG33170, alphaKap4, SmydA-8, sosie, Cpn, axo, Rim, wnd, btsz, Atxn7, ND-ASHI, rdx, Oatp58Dc, Blos1, pico, CROT, Mocs1, Flad2, Ctl2, RhoGAP18B, CG42495, CG12594, CG15456,
CG13003, CG6178, Cdc6, Csp, CG8468, cpo, MED25, CG1468, lncRNA:CR44576, CG45087, CG42340, CG13982, CG4611, NaCP60E, Nnf1b, MsrA, Gad1, Amph, tRNA:Pro-TGG-1-5, dally, Dys, CG3603, Tm1, pcm, cib,
CG13084, CG30015, lncRNA:CR45340, Hrb27C, lncRNA:CR45178, CG30083, CG10137, egr, lncRNA:CR45438, Baldspot, ATPsynC, Cpr62Ba, salm, GstE10, snRNA:U4:39B, CAH8, CG9328, Gp150, CG8861, Pgant6, asRNA:CR42254, Polr2A, Mgat3, Dop1R1, Gnpat,
msi, CG14130, NK7.1, Ald1, CG31633, CG13810, CG4949, Setd3, Tango11, ap, CG5065, CG16739, CG10011, Vps33B, CG43707, CG42813, sim, sqh, CG42663, Spt20, CG2082, Ac13E, CG18170, ro, RpL41,
asRNA:CR45131, Tdg, CG43759, mt:ND5, GstE2, lncRNA:CR45681, CG8155, dlp, CG17982, CG11523, asRNA:CR44793, mRpL33, CG12713, RabX1, Fur1, WASp, FBgn0265189, Edg84A, lncRNA:CR45717, hwt, snRNA:U1:21D, Bcat, CG11168, CG33453, CG7530,
FBgn0019643, snRNA:U11, spen, Cyp6v1, LpR2, CG14322, CG10126, SK, Srp19, hig, PIP5K59B, CG12877, CG2124, CG15042, Dhpr, lncRNA:CR44180, TyrRS, Col4a1, asRNA:CR46005, vnc, lncRNA:CR45216, ctp, Pde8, CG13045, kek5,
CG34308, CG2017, Shrm, CG45060, Bacc, gro, Lrr47, CG13743, smash, CG15279, lncRNA:CR44256, Cyt-c-d, CG33144, Pka-C3, Mrp4, Pits, lncRNA:CR43053, CG4822, Lectin-galC1, CG7544, CG10970, Gdap2, lncRNA:CR46212, Indy, mei-P26,
CG11714, mei-W68, l(3)73Ah, Liprin-alpha, blanks, Alp6, nej, CG6310, CG5989, CG2260, CG4511, CG9921, Got2, SNF4Agamma, CG43072, Ir48c, LysB, lncRNA:CR15061, tRNA:Val-TAC-1-2, Nedd4, cnc, lncRNA:CR45433, DPCoAC, CG4042, Cpr47Ee,
MtnB, Tim9b, fest, Alg12, Pop4, CG33080, Fer1HCH, Tpc1, CG13339, tun, TP53INP, Rala, eIF3h, park, mir-979, beat-IIIc, dtn, tRNA:Ala-AGC-2-8, lncRNA:CR45431, ITP, pxb, CG2811, CG11828, CG12071, hemo,
snRNA:U5:34A, imd, CG5180, Nost, CG11594, lncRNA:CR45826, CG7460, tipE, CG3626, Galphai, CG32301, CG43658, hppy, CG11050, Rho1, CG44001, Leash, lncRNA:CR43983, Cad74A, Alp12, CG18420, Smr, puc, nac, Dlg5,
CG7326, norpA, Muted, Tsp66E, CG13016, Trp1, lncRNA:CR44655, wgn, ths, CG7737, Imp, alpha-Est1, CG1492, CG32249, sloth1, Gmap, CG7120, lncRNA:CR44780, pgc, neur, lncRNA:CR44795, FBgn0259700, sNPF, FBgn0038341, mtgo,
CG32812, Cp19, CG31643, asRNA:CR45271, RhoGEF3, Ptp99A, CG6674, Syn2, CG6785, CG5290, papi, CG42741, nemy, CG2540, CG32533, AkhR, Mp, Npc2a, Pfk, CG17107, Nmdmc, CG10332, Octbeta2R, CG3918, kermit,
RpS10a, Ptth, CG15449, CG10561, cue, Gld, lncRNA:CR45531, Pglym78, Sbat, trol, CG17681, Appl, CG33307, Lcp2, CG12531, HtrA2, CG13430, Spt7, eff, Dp, stan, Best2, Snx3, cindr, CG3788,
CG34417, l(3)72Dp, Tbh, Tmhs, FBgn0025683, CG7785, BCL7-like, ras, CG45080, mRpS9, Fer2LCH, CG42233, Mtp, lncRNA:CR44868, CG42658, sog, fd96Cb, Cyp4e2, CG8112, mRRF1, Syx13, CG32695, MsR2, CG9302, CG14085,
Actbeta, asRNA:CR45121, CG46042, CG9663, CG1463, CG5721, lace, Vps13B, CR44079, CG10513, swi2, CG7987, Girdin, cher, lncRNA:CR45973, CG18128, mRpS34, Pkc53E, eIF2Balpha, Dif, CG14708, CG5853, GlcAT-P, px, Klp98A,
bnl, CG17187, RapGAP1, Wnt5, chb, CG5757, ATPCL, Gr28b, CG7071, CG8230, Fas3, Antp, AstC, sdk, CG10660, CG30269, CG31098, CG14696, tRNA:Ile-AAT-1-3, lncRNA:CR45318, asRNA:CR44114, msl-2, Tsp47F, Doa, Argk1,
dib, RyR, Nsf2, lncRNA:CR44714, nanos, Grip84, CG31140, ng4, asRNA:CR44724, Rubicon, raptor, Tob, Galphao, mt:tRNA:His-GTG, Mes2, GstT3, Cp7Fc, FBgn0265180, side-VIII, inaF-D, lncRNA:CR44315, lncRNA:CR45339, boi, fy, CG11961,
PolrMT, RAF2, Ncc69, CG11825, ChAT, Oat, Cbs, RacGAP84C, CG11771, qless, GV1, lncRNA:CR44219, CG32407, CG42500, CG11151, beat-IIa, tRNA:Arg-ACG-1-1, CG9752, Myo61F, Gmppb, jing, asRNA:CR45623, dpr6, Eip75B, sgg,
Naxe, CG6983, Naa15-16, CG13170, CG4884, CG9147, CG11035, Jupiter, CG32767, Keap1, chas, lectin-28C, CG5937, CG6051, Echs1, Irk1, lncRNA:CR45699, SelR, CG43348, Rph, Ufd1, mnb, fray, CG32313, Ktl,
Kr-h1, CG42694, klg, CG30273, spz6, chrb, for, HisT, CG34313, blot, pHCl-1, CG34370, mgl, CG7191, CG8661, Wnt4, THG, FBgn0261014, CG14270, Psa, snoRNA:U3:54Aa, CG5521, CG8197, CG8087, snRNA:U2:38ABb,
Dtwd2, CG45063, alpha-Est3, mir-ban, sesB, thw, CG14478, CR45033, Sobp, Esyt2, cN-IIIB, CG7368, CG17652, CCKLR-17D3, Alg1, Stt3A, mam, mt:CoIII, CG8870, CG10947, drongo, AANATL7, Glos, Plzf, Tb,
CG34015, Treh, Vps13, DIP-epsilon, tweek, CanB, Bx, lncRNA:CR43620, lncRNA:CR46198, LysP, CG5953, cm, CG4293, Prx6b, Cftr, htl, Hsp67Ba, CG43210, Rbfox1, RabGGTb, lilli, ND-B18, CG32700, amx, asRNA:CR45185,
wit, Bhmt, Pdxk, CG11686, Mad1, CG33143, Lmpt, Ent2, Tis11, FIG4, Cipc, senju, Prp16, ocm, Arms, mtd, lncRNA:CR43892, Smu1, CG11655, mRpS6, CG5377, CG6638, snRNA:U12, Rsbp15, Aprt,
lncRNA:CR44762, XNP, lncRNA:CR44939, asRNA:CR45895, UbcE2H, BORCS7, asRNA:CR44367, Obp18a, Cln7, lncRNA:CR45183, CG12520, Socs16D, CG8785, CG8547, APP-BP1, CG4707, OtopLc, Sws1, lncRNA:CR45624, Argp, mir-8, CG34248, lncRNA:CR46258, lncRNA:CR44763, Idgf2,
Zip71B, Lar, Tti1, CG4991, ttk, Pde11, lncRNA:CR45018, lncRNA:CR43611, CG9988, Idi, Mctp, lncRNA:CR44865, CG31038, CG5421, lncRNA:CR31840, Tlk, whd, CG10195, CG4970, fz, Pfrx, lncRNA:CR43686, tacc, SP1173, CG4074,
CG43066, CG8520, CG42268, emp, mRpS14, Nmnat, muc, GrlHz, CG18418, robo2, Xport-B, Zw, Ttc7, CG34299, FBgn0015393, bon, lncRNA:CR43835, lncRNA:CR45537, CG42526, mthl3, wrd, CG30369, Ace, lncRNA:CR45965, timeout,
Rgl, asRNA:CR45209, dve, nord, lncRNA:CR44145, Vps60, glob3, GLS, Vmat, Pur-alpha, Gs1, asRNA:CR43481, slo, CG3009, CG34279, Idh, CG5888, dnc, ND-18, Nrx-1, CG44954, Pstk, sky, lncRNA:CR44369, Targ1,
Cnx99A, CG6891, CG12054, CG33120, lncRNA:CR43958, CG7582, FBgn0265190, Pepck1, CG33158, Tsp86D, nvy, Ptp10D, CG7556, Drat, jp, Xrp1, tRNA:Lys-TTT-2-5, Btk, lncRNA:CR44103, ND-19, p, CG3511, wrm2, Rpt3R, CG43845,
lncRNA:CR44056, Gbeta76C, CG12605, FBgn0037417, CG31688, numb, Mpcp2, eas, CG10383, lncRNA:CR43498, CG5087, Mthfs, lncRNA:CR44589, Adck1, Mgat2, Amt, AP-2sigma, Alg7, Glut4EF, dac, CG32440, CG15047, CG31220, CG33523, CG46321,
pea, lncRNA:CR43837, FBgn0003888, CG4942, dsx, Pcyt1, FucTB, Mef2, Rcc1, Pax, rdgB, scat, CCHa2, CG17778, Fatp1, CCKLR-17D1, tRNA:Pro-CGG-2-1, snRNA:U5:63BC, GluClalpha, CG4476, cu, lncRNA:CR34024, CG15914, CG9030, CG5116,
luna, CG2217, melt, CG12439, CG1907, CG11044, CG13907, CG31729, Cdc16, clt, CG8089, H2.0, Msp300, Btnd, Gr97a, sut3, Ppa, FBgn0025687, tRNA:Ala-TGC-1-1, CG15117, Toll-7, Tk, regucalcin, CG45088, Vha68-2,
HEATR2, GC, wrm1, etaTry, kra, wls, mir-282, Inx2, InR, CG1983, Eip63E, lncRNA:CR44813, E(spl)m3-HLH, CLIP-190, Mcad, CG15814, Ugt36F1, Dd, CIAPIN1, CG30156, CG45086, Rift, Rich, Hr3, lncRNA:CR44312,
dimm, Cip4, kappaTry, MagR, nsl1, CG7059, dgo, FBgn0265625, Dysb, CG15754, Pak, CheB93b, Usp30, CG7408, CG4586, CAP, CG7720, Pitslre, Gycalpha99B, kat-60L1, CG42331, CG9896, Proc-R, tRNA:Tyr-GTA-1-7, RhoU,
CG1440, Sec5, CG7382, spn-B, ND-B17, SPoCk, lncRNA:CR44551, CG32365, PAPLA1, p38a, Clp, Socs36E, alpha-Est2, CG31957, Gs2, daw, Mtmr6, lncRNA:CR42836, Men-b, CG43867, dbr, mthl10, Acer, CG5966, Arf6,
Hgsnat, CG4806, CG10903, CG30161, CG3726, CG13654, ced-6, UBL3, lawc, ImpE3, CG8915, tRNA:Leu-CAA-2-1, Idgf5, Sply, CG34280, S6KL, RpS28b, mir-210, CG13334, Sumo, Cog3, CG13018, Jon44E, tinc, Hs6st,
l(1)10Bb, Adck5, betaCOP, lncRNA:CR44316, MFS15, Kebab, Ugt36A1, CG6984, CG13937, CG42534, Fcp1, CG46320, CG42455, NaPi-III, lncRNA:CR33963, tRNA:Leu-TAG-1-1, mRpL11, Prx6a, Dip-B, toc, egl, CG4733, CG12643, yem, Oatp74D,
CG4617, Polr2I, CG32576, JIL-1, sdt, ssh, Gyc88E, lncRNA:CR44770, CG43316, tRNA:Ile-AAT-1-5, CG3631, CG10939, Fancl, scaf, Egfrap, CG14100, SsRbeta, klar, Mal-B2, Ubi-p5E, tRNA:Leu-AAG-1-2, Eglp2, MTF-1, CG3277, asRNA:CR44168,
mt:ND3, Droj2, par-1, bol, eIF3b, chk, Chd64, lncRNA:CR34044, pr, CG4752, CG32017, CG7950, Mvl, Dbct, NetB, dsx-c73A, lncRNA:CR44299, CG17896, CG15186, CG1227, snoRNA:Me18S-C1968, Obp99b, Unc-115a, mir-14, CG15025,
H15, lncRNA:CR32553, grk, CG31908, FBgn0010812, PLCXD, kst, BTBD9, CG8079, Eip63F-1, asRNA:CR45828, asRNA:CR46048, CG14853, CG11413, CG30380, CG15535, Las, wcy, Sik3, CG14160, SLO2, Ipk1, vkg, CG7025, spirit,
CysRS, CG42488, N, raskol, CG9547, CG8613, CG33626, Epac, LysS, Src64B, CG3793, mir-1001, akirin, CG46270, sea, lncRNA:CR44933, nmdyn-D6, CG10803, CG46339, Gug, lncRNA:CR46229, CG10570, RpS23, CG42806, CG34244,
CG5112, CG7341, fs(1)M3, lncRNA:CR45277, CG4592, CG12241, CG42568, AhcyL2, Fbw5, Irbp18, CG6163, CG2841, CG7692, nolo, CG6707, CG45218, SMSr, caz, mir-4969, CG3764, MME1, IRSp53, kek4, T48, Sugb,
CG10257, mir-303, tous, chif, CG10209, Kap3, lncRNA:CR43718, Spn27A, lncRNA:CR44782, lsn, Idh3b, CG45079, disp, CG11779, CG32024, lncRNA:CR45269, CG6497, CG46311, cpx, mir-986, CG46315, CG14135, Lpin, CG11854, fiz,
Pkn, CG33791, Use1, asRNA:CR44390, Rh3, CG3149, lncRNA:CR45530, Dyrk2, HmgZ, Osi8, lncRNA:CR46265, asun, CG13293, CG5004, CG2865, Ac78C, FBgn0263039, Grip128, Ziz, CG42376, CG33514, CG3437, CG14400, eIF4H1, CG45263,
Hers, CG1764, CG6574, aay, Octbeta3R, tou, CG7506, Aldh7A1, Prps, Mst85C, shep, Oatp33Ea, ctrip, CG14852, CG32264, CG6023, lncRNA:CR45381, CG6421, lncRNA:CR45031, lncRNA:CR44518, Ect3, nwk, eIF2Bgamma, mir-4949, anchor,
CG42337, Axn, Cyt-c1, CG15027, mRpS18C, CG30377, ng1, loco, lncRNA:CR43650, apt, Mip, UGP, CG6429, CG31810, Timp, CG33947, Vm34Ca, homer, chn, CG11679, CG15879, mir-4975, lncRNA:CR44727, CG5535, Nup205,
psq, CG15861, su(f), CG11658, mamo, CG8765, CG34348

Factor: su(Hw) (suppressor of Hairy wing)
